# L 006235

Organism: Homo sapiens
Source: DSigDB
Evidence: Therapeutic Target Database

Inhibitor (4):
- CTSB (cathepsin B)
- CTSS (cathepsin S)
- CTSL (cathepsin L)
- CTSK (cathepsin K)
